PMC7940623-41467 2021 21725 MOESM11 ESM.xlsx-Extended Data Table 9 regulons-HOXB5 Extended HOXB5
Homo sapiens, Enrichr library Rummagene transcription factors

Study: PMC7940623
Set type: gene sets mined from supplementary tables of open-access papers
Resource: https://rummagene.com/

Genes (30):
KCNMA1, KCNIP1, PRMT8, ZER1, TSPAN12, RUNX2, PDE11A, CDK5RAP2, LYPD6B, DUSP6, PSKH1, ABCA1, TMEM117, ST8SIA3, PAX2, TM7SF2, CCDC141, HOXB5, MSI2, KCNAB1, SPOCK3, FAM169A, SSR3, GRIK1, SH3BGRL2,
PDE7A, HOXB2, SLC46A1, RNF182, NEO1
